Kinase: LIMK1 (LIM domain kinase 1)
Species: Homo sapiens
Database: KEA3, STRING.bind library
Content: physical partners from STRING

Interacting proteins (50):
- A1BG-AS1 (A1BG antisense RNA 1)
- BIRC6 (baculoviral IAP repeat containing 6)
- BMPR2 (bone morphogenetic protein receptor type 2)
- BUB1B-PAK6 (BUB1B-PAK6 readthrough)
- CASK (calcium/calmodulin dependent serine protein kinase)
- CDKN1C (cyclin dependent kinase inhibitor 1C)
- CFL1 (cofilin 1)
- DLG5 (discs large MAGUK scaffold protein 5)
- GRID2IP (Grid2 interacting protein)
- HSP90AA1 (heat shock protein 90 alpha family class A member 1)
- HSP90AB1 (heat shock protein 90 alpha family class B member 1)
- IGDCC3 (immunoglobulin superfamily DCC subclass member 3)
- LIMK2 (LIM domain kinase 2)
- LNX1 (ligand of numb-protein X 1)
- MAGI3 (membrane associated guanylate kinase, WW and PDZ domain containing 3)
- MIB1 (MIB E3 ubiquitin protein ligase 1)
- MIB2 (MIB E3 ubiquitin protein ligase 2)
- NGF (nerve growth factor)
- NISCH (nischarin)
- NRG1 (neuregulin 1)
- PATJ (PATJ crumbs cell polarity complex component)
- PDZD2 (PDZ domain containing 2)
- PDZRN3 (PDZ domain containing ring finger 3)
- PDZRN4 (PDZ domain containing ring finger 4)
- PELI1 (pellino E3 ubiquitin protein ligase 1)
- PELI2 (pellino E3 ubiquitin protein ligase family member 2)
- PELI3 (pellino E3 ubiquitin protein ligase family member 3)
- REL (REL proto-oncogene, NF-kB subunit)
- RNF151 (ring finger protein 151)
- RNF41 (ring finger protein 41)
- SGK3 (serum/glucocorticoid regulated kinase family member 3)
- SSH1 (slingshot protein phosphatase 1)
- TRAF1 (TNF receptor associated factor 1)
- TRAF2 (TNF receptor associated factor 2)
- TRAF3 (TNF receptor associated factor 3)
- TRAF4 (TNF receptor associated factor 4)
- TRAF5 (TNF receptor associated factor 5)
- TRAF6 (TNF receptor associated factor 6)
- TRAF7 (TNF receptor associated factor 7)
- TRAP1 (TNF receptor associated protein 1)
- UBE2D1 (ubiquitin conjugating enzyme E2 D1)
- UBE2D2 (ubiquitin conjugating enzyme E2 D2)
- UBE2D3 (ubiquitin conjugating enzyme E2 D3)
- UBE2D4 (ubiquitin conjugating enzyme E2 D4)
- UBE2E1 (ubiquitin conjugating enzyme E2 E1)
- UBE2E2 (ubiquitin conjugating enzyme E2 E2)
- UBE2E3 (ubiquitin conjugating enzyme E2 E3)
- UBE2N (ubiquitin conjugating enzyme E2 N)
- UBE2T (ubiquitin conjugating enzyme E2 T)
- WDR1 (WD repeat domain 1)
